Organism: Homo sapiens
Source: ChEA3 tissue library, ovary
Content: genes co-expressed with the factor in samples of this tissue

Co-expressed genes (300):
SPACA5B, MBD2, REXO1L11P, PPP1R14BP5, GOLGA2P1, PTGER4P2, PTGER4P3, RP5-854E16.2, RP11-323I15.2, HNRNPA1P2, STIP1P3, KRTAP12-2, CTD-2587H24.1, KRTAP5-10, RPS3AP44, BECN2, NEURL1B, CCDC182, RPL12P28, RP11-104H15.12, RP11-404O13.4, RPL7P3, POU5F1P6, KRT8P18, SNCB,
MYOD1, ATP1A2, RP11-172C16.4, RSPH6A, DIP2C, LLNLF-136C3.1, SLC9A3P3, SIGLEC12, OR9A3P, RP11-444E17.6, GLRA2, RPA2P3, C1QTNF2, RP11-325K19.6, RP11-335M9.1, RP11-108K14.8, TUBG1P, RP11-160C18.5, IP6K3, NMNAT1P2, GUSBP4, NFYC, ZSWIM6, LENEP, RP11-316E14.2,
HMGB1P14, HEATR9, TBX5, RP1-272E8.2, RP11-112N23.1, CEP128, RP11-142L4.2, RP1-272E8.1, KRT18P7, EXTL1, MSTO2P, RP11-74D3.2, KCNH3, AQP7P2, RHOJ, OR6L1P, DDX11L5, CTBP2P7, FAM86FP, ABLIM2, H2BC19P, GNG3, FAM166AP7, SOX8, SEPHS1P6,
FOXJ3, ACTN4P1, FOXK2, MESD, MTND1P9, RP11-93O17.1, RPL5P24, NDUFA11, RP1-228P16.7, CTC-559E9.9, KB-1433G4.1, RFC2, RP11-190G13.4, SKAP1, PCDHB19P, RPL29P14, HOXA6, PDE4D, SNX29, GNA11, OR7E148P, RP11-492O8.1, LINGO4, FXYD7, EIF4EBP3,
THBS3, MYBPH, B3GALT6, RP11-7F18.1, RPL35P8, AQP7P3, MYRFL, TOE1, RP11-244N20.7, CARNS1, FAM47A, MOB3A, RP11-420K14.9, BTLA, NLGN2, ARK2C, RP11-486O13.5, RP5-1022E24.6, RP11-476J6.1, ESRRB, IRAK4, CLP1, PGA5, GAL3ST3, USP17L8,
FBRS, AC103563.4, AC072052.7, PNMT, MYT1, ATOH7, OR10Q2P, RP11-534L20.4, MIR1199, GEMIN8, NFU1, MIX23P5, SHOX2, EBAG9P1, RP11-646E18.3, RPS7P12, RALGPS2, RP11-252I14.1, RP11-30L15.4, AC002075.4, RP11-397J20.1, AC002310.10, SBF1P1, RPS27P29, RP11-158D2.1,
FDPSP4, AC007064.22, AC093106.6, ALG1L1P, RP11-679I18.4, UBE2L4, NAV1, SETP7, RPL23AP80, RP11-336N8.2, RPLP2P1, RP11-262M14.2, RPSAP6, CTA-326K9.1, TAF9BP2, RP1-308E4.1, RPL12P21, SFR1P1, CCDC192, CICP2, RP11-34P13.16, SDAD1P1, PLCL1, RP11-609L23.2, RP11-87O11.1,
SLC19A4P, OR4A11P, MGAT4EP, AC108059.4, RP11-419M24.1, TRMO, RIN1, CDCA4P1, SAP18P2, HSPE1P27, HNRNPA3P1, RAD1P1, RP11-417N10.5, VN2R3P, CBX5P1, KRT8P3, RPL29P12, IMPDH1P10, OGFOD1P1, DNAJC19P8, CHRNA1, RP11-179A10.2, RPS27P23, TOR1A, RP5-849H19.2,
KIAA1549, RP11-573G6.2, RP11-341D18.5, OR2V1, AC005086.2, OR4N1P, ALDH1B1, KRT17P3, FAM86B2, TRBV5-6, CD8B2, SLAMF9, GSTT4, RP1-136J15.5, KRTAP5-4, RP11-123N4.4, SHISAL1, XKR3, RP11-268G12.2, AC087163.2, UCN2, SERPINB13, USP17L10, SETP1, RNPS1P1,
GRID2IP, NOP56P3, GOLIM4, RPL21P8, POLE4, RPSAP9, IGFBP5, CTRL, RP11-430C1.2, RP11-393I2.2, RP11-255B23.1, UNC93B6, HNRNPDLP2, RP11-12A20.4, CHM, ZAR1L, DCBLD1, ZMYND8, RP1-140K8.2, SP3P, RP11-20I20.1, RP11-79D8.2, RP11-259P6.3, AC017083.2, OR5P4P,
ARHGEF19, SLC2A3P2, MRM3, RP11-463C8.4, JRKL, DNAJB12, DNAL4, C1orf35, AP000349.1, AP000349.2, RBMXP4, STIM2, MORN4, CHSY3, RNASEH2A, RP11-6B6.3, SPDYE2B, AC000095.9, RP11-193H5.8, FGF13, PPP1R2P10, GLB1, SUPT3H, FRA10AC1, ISL1,
SPDYE10, RP11-173G21.1, ELL, ACRBP, TADA2A, RP13-177J6.4, CLDN24, SRF, DRC7, ASB17, ZNRD2, SLC39A12, RP5-994D16.11, CTD-3138B18.4, RP11-305O4.2, RPL32P29, RP3-340B19.5, ZDHHC1, RPL7P10, FGF9, SLC33A2, CTD-2122P11.1, SLC25A5P7, TGFB3, EYA4

Transcription factor: ZNF77 (zinc finger protein 77)
